# R6stL

Organism: Caenorhabditis elegans
Source: Alliance of Genome Resources curated wild-type expression

Post-embryonic cell of pedigree V6L.pppppapp, male sensory rays, structural cell.

Genes expressed here (6):
- mab-21 (Protein male abnormal 21): (Nematoda Life Stage, in situ reporter) PMID:11500979
- unc-130 (Forkhead box protein unc-130): (Nematoda Life Stage, in situ reporter) PMID:11018016
- sin-3 (Paired amphipathic helix protein sin-3): (Nematoda Life Stage, in situ reporter) PMID:17506990
- ram-5 (ZP domain-containing protein): (Nematoda Life Stage, in situ reporter) PMID:10899109
- mab-7 (Protein male abnormal 7): (Nematoda Life Stage, in situ reporter) PMID:17959165
- plx-2 (Plexin-2): (Nematoda Life Stage, in situ reporter) PMID:15030761

Identifier: WBbt:0004010
Synonyms: V6L.pppppapp
Parent terms: is a post-embryonic cell; is a ray structural cell; part of ray 6 left
